Organism: Drosophila melanogaster
Source: FlyBase phenotype annotations (phenotypic class, or the anatomical structure affected)

Genes whose perturbation gives this phenotype (3):
- hh (hedgehog): hh<8> PMID:11290298
- Ubx (Ultrabithorax): Ubx<IVa.hs> (embryonic stage, heat sensitive) PMID:2105847; Ubx<Ia.hs> (embryonic stage, heat sensitive) PMID:2105847; Ubx<Ib.hs> (embryonic stage, heat sensitive) PMID:2105847
- Antp::Ubx: Antp::Ubx<1.3.23.57.hs> PMID:8098307; Antp::Ubx<1.3.25.35.57.hs> PMID:8098307; Antp::Ubx<25.35.57.hs> PMID:8098307; 4 more

Phenotype: metathoracic tracheal pit
Tracheal pit of the third thoracic segment of the embryo.
Identifier: FBbt:00000200
Synonyms: tracheal pit 2
Parent terms: is a metathoracic tracheal primordium; is a tracheal pit
